Gene list: Macrophage Skin Human
Species: Homo sapiens
Database: Enrichr library CellMarker 2024
Set type: marker genes of a cell type
Resource: http://bio-bigdata.hrbmu.edu.cn/CellMarker/

Genes (18):
- ATP1B1 (ATPase Na+/K+ transporting subunit beta 1)
- C5AR1 (complement C5a receptor 1)
- CCL2 (C-C motif chemokine ligand 2)
- CD14 (CD14 molecule)
- CD163 (CD163 molecule)
- CD1A (CD1a molecule)
- CD1C (CD1c molecule)
- CD274 (CD274 molecule)
- CD68 (CD68 molecule)
- CXCR4 (C-X-C motif chemokine receptor 4)
- F13A1 (coagulation factor XIII A chain)
- FCER1G (Fc epsilon receptor Ig)
- FCGR3A (Fc gamma receptor IIIa)
- FUT4 (fucosyltransferase 4)
- LYZ (lysozyme)
- MS4A4A (membrane spanning 4-domains A4A)
- SIGLEC1 (sialic acid binding Ig like lectin 1)
- VCAN (versican)
